Organism: Homo sapiens
Source: Human Phenotype Ontology gene annotations

Genes with this phenotype in their diseases (48):
- ABCD1 (ATP binding cassette subfamily D member 1): X-linked cerebral adrenoleukodystrophy (ORPHA:139396, occasional)
- AIP (AHR interacting HSP90 co-chaperone): Prolactinoma (ORPHA:2965, very frequent)
- AIRE (autoimmune regulator): autoimmune polyendocrine syndrome type 1 (OMIM:240300)
- ANAPC1 (anaphase promoting complex subunit 1): Rothmund-Thomson syndrome type 1 (OMIM:618625, 1/5)
- CDH23 (cadherin related 23): TSH-secreting pituitary adenoma (ORPHA:91347, frequent); Prolactinoma (ORPHA:2965, very frequent)
- CHD7 (chromodomain helicase DNA binding protein 7): Normosmic congenital hypogonadotropic hypogonadism (ORPHA:432, very frequent)
- CISD2 (CDGSH iron sulfur domain 2): Wolfram syndrome (ORPHA:3463, occasional)
- CNBP (CCHC-type zinc finger nucleic acid binding protein): Proximal myotonic myopathy (ORPHA:606, occasional)
- CTNS (cystinosin, lysosomal cystine transporter): nephropathic cystinosis (OMIM:219800)
- CYP17A1 (cytochrome P450 family 17 subfamily A member 1): Congenital adrenal hyperplasia due to 17-alpha-hydroxylase deficiency (ORPHA:90793, frequent)
- CYP19A1 (cytochrome P450 family 19 subfamily A member 1): Aromatase excess syndrome (ORPHA:178345, occasional)
- DHH (desert hedgehog signaling molecule): 46,XY gonadal dysgenesis-motor and sensory neuropathy syndrome (ORPHA:168563, very frequent)
- DUSP6 (dual specificity phosphatase 6): Normosmic congenital hypogonadotropic hypogonadism (ORPHA:432, very frequent)
- EIF2S3 (eukaryotic translation initiation factor 2 subunit gamma): MEHMO syndrome (OMIM:300148, 9/11)
- EMX2 (empty spiracles homeobox 2): Normosmic congenital hypogonadotropic hypogonadism (ORPHA:432, very frequent)
- ERCC1 (ERCC excision repair 1, endonuclease non-catalytic subunit): Cockayne syndrome type 2 (ORPHA:90322, very rare)
- ERCC4 (ERCC excision repair 4, endonuclease catalytic subunit): Cockayne syndrome type 1 (ORPHA:90321, very rare)
- ERCC6 (ERCC excision repair 6, chromatin remodeling factor): Cockayne syndrome type 1 (ORPHA:90321, very rare); Cockayne syndrome type 2 (ORPHA:90322, very rare)
- ERCC8 (ERCC excision repair 8, CSA ubiquitin ligase complex subunit): Cockayne syndrome type 1 (ORPHA:90321, very rare); Cockayne syndrome type 2 (ORPHA:90322, very rare)
- FGF17 (fibroblast growth factor 17): Normosmic congenital hypogonadotropic hypogonadism (ORPHA:432, very frequent)
- FGF8 (fibroblast growth factor 8): Normosmic congenital hypogonadotropic hypogonadism (ORPHA:432, very frequent)
- FGFR1 (fibroblast growth factor receptor 1): Normosmic congenital hypogonadotropic hypogonadism (ORPHA:432, very frequent)
- FSHB (follicle stimulating hormone subunit beta): Isolated follicle stimulating hormone deficiency (ORPHA:52901, obligate)
- GNRH1 (gonadotropin releasing hormone 1): Normosmic congenital hypogonadotropic hypogonadism (ORPHA:432, very frequent)
- GNRHR (gonadotropin releasing hormone receptor): Normosmic congenital hypogonadotropic hypogonadism (ORPHA:432, very frequent)
- HS6ST1 (heparan sulfate 6-O-sulfotransferase 1): Normosmic congenital hypogonadotropic hypogonadism (ORPHA:432, very frequent)
- IFT172 (intraflagellar transport 172): Bardet-Biedl syndrome 20 (OMIM:619471, 1/2)
- KISS1 (KiSS-1 metastasis suppressor): Normosmic congenital hypogonadotropic hypogonadism (ORPHA:432, very frequent)
- KISS1R (KISS1 receptor): Normosmic congenital hypogonadotropic hypogonadism (ORPHA:432, very frequent)
- LHB (luteinizing hormone subunit beta): hypogonadotropic hypogonadism 23 with or without anosmia (OMIM:228300, 2/2)
- MECP2 (methyl-CpG binding protein 2): X-linked intellectual disability-psychosis-macroorchidism syndrome (OMIM:300055, 1/5)
- MEN1 (menin 1): Prolactinoma (ORPHA:2965, very frequent)
- NHLH2 (nescient helix-loop-helix 2): Normosmic congenital hypogonadotropic hypogonadism (ORPHA:432, very frequent)
- NR0B1 (nuclear receptor subfamily 0 group B member 1): 46,XX testicular difference of sex development (ORPHA:393, very frequent)
- NR5A1 (nuclear receptor subfamily 5 group A member 1): 46,XX testicular difference of sex development (ORPHA:393, very frequent)
- NSMF (NMDA receptor synaptonuclear signaling and neuronal migration factor): Normosmic congenital hypogonadotropic hypogonadism (ORPHA:432, very frequent)
- POLA1 (DNA polymerase alpha 1, catalytic subunit): X-linked intellectual disability, Van Esch type (ORPHA:163976, very frequent)
- POLD1 (DNA polymerase delta 1, catalytic subunit): mandibular hypoplasia-deafness-progeroid syndrome (OMIM:615381, 3/3)
- PROK2 (prokineticin 2): Normosmic congenital hypogonadotropic hypogonadism (ORPHA:432, very frequent)
- PROKR2 (prokineticin receptor 2): Normosmic congenital hypogonadotropic hypogonadism (ORPHA:432, very frequent)
- SOX3 (SRY-box transcription factor 3): 46,XX testicular difference of sex development (ORPHA:393, very frequent)
- SOX9 (SRY-box transcription factor 9): 46,XX testicular difference of sex development (ORPHA:393, very frequent)
- SPRY4 (sprouty RTK signaling antagonist 4): Normosmic congenital hypogonadotropic hypogonadism (ORPHA:432, very frequent)
- SRY (sex determining region Y): 46,XX testicular difference of sex development (ORPHA:393, very frequent)
- TAC3 (tachykinin precursor 3): Normosmic congenital hypogonadotropic hypogonadism (ORPHA:432, very frequent)
- TACR3 (tachykinin receptor 3): Normosmic congenital hypogonadotropic hypogonadism (ORPHA:432, very frequent)
- WDR11 (WD repeat domain 11): Normosmic congenital hypogonadotropic hypogonadism (ORPHA:432, very frequent)
- WFS1 (wolframin ER transmembrane glycoprotein): Wolfram syndrome (ORPHA:3463, occasional); Wolfram-like syndrome (ORPHA:411590, frequent)

Phenotype: Male hypogonadism
Decreased functionality of the male gonad, i.e., of the testis, with reduced spermatogenesis or testosterone synthesis.
Identifier: HP:0000026
Synonyms: Decreased function of male gonad
Parent terms: is a Functional abnormality of male internal genitalia; is a Hypogonadism
